# iron ion transport

Organism: Homo sapiens
Source: Harmonizome dataset GO Biological Process Annotations 2015
Set type: biological process

The directed movement of iron (Fe) ions into, out of or within a cell, or between cells, by means of some agent such as a transporter or pore. (Gene Ontology, GO_0006826)

Genes (58):
ATP6AP1 ATP6V0A1 ATP6V0A2 ATP6V0A4 ATP6V0B ATP6V0C ATP6V0D1 ATP6V0D2 ATP6V0E1 ATP6V0E2 ATP6V1A ATP6V1B1 ATP6V1B2 ATP6V1C1 ATP6V1C2 ATP6V1D ATP6V1E1 ATP6V1E2 ATP6V1F ATP6V1G1 ATP6V1G2 ATP6V1G3 ATP6V1H CLTC DNM2
FTH1 FTHL17 FTL FTMT HEPH HFE IREB2 LMTK2 LTF MCOLN1 MELTF NECTIN1 PICALM RAB11B REP15 SCARA5 SFXN1 SLC11A1 SLC11A2 SLC25A37 SLC39A14 SLC40A1 SNX3 STEAP1 STEAP1B
STEAP2 STEAP3 STEAP4 TCIRG1 TF TFR2 TFRC TTYH1

Link: http://amigo.geneontology.org/amigo/term/GO:0006826
